RPL26L1 (Homo sapiens): relations recorded in curated interaction databases

RPL26L1 interacts with ABT1 (BioGRID) [PMID 33961781]; ACAD9 (IntAct/BioGRID) [PMID 24344204]; ACE2 (BioGRID) [PMID 36057605]; ADARB1 (BioGRID) [PMID 33961781]; AKAP17A (BioGRID) [PMID 33961781]; ALYREF (IntAct/BioGRID) [PMID 27173435]; AMPD2 (BioGRID) [PMID 35831314]; ANLN (BioGRID) [PMID 31586073]; ANOS1 (BioGRID) [PMID 33961781]; APOBEC3C (BioGRID) [PMID 33961781]; APOBEC3D (BioGRID) [PMID 33961781]; APP (IntAct/BioGRID) [PMID 25959826]; ARHGEF2 (BioGRID) [PMID 33961781]; ASCC2 (BioGRID) [PMID 33961781]; ATP1B3 (BioGRID) [PMID 26344197]; AUNIP (BioGRID) [PMID 33961781]; AURKA (BioGRID) [PMID 32989298]; AURKAIP1 (IntAct/BioGRID) [PMID 29568061]; AURKB (BioGRID) [PMID 31586073]; BAP1 (BioGRID) [PMID 35446349]; BBX (BioGRID) [PMID 33961781]; BHLHA15 (IntAct/BioGRID) [PMID 28514442, 33961781]; BIRC3 (BioGRID) [PMID 30948266]; BLM (BioGRID) [PMID 33961781]; BMS1 (BioGRID) [PMID 33961781].
RPL26L1 interacts with BRD1 (BioGRID) [PMID 33961781]; BUD13 (BioGRID) [PMID 33961781]; BYSL (IntAct/BioGRID) [PMID 26186194, 28514442]; C8orf33 (BioGRID) [PMID 33961781]; CAND1 (IntAct/BioGRID) [PMID 21145461]; CAPZB (BioGRID) [PMID 35271311]; CBX1 (BioGRID) [PMID 24981860]; CBX5 (IntAct) [PMID 20562864]; CBX6 (BioGRID) [PMID 33961781]; CCDC106 (BioGRID) [PMID 33961781]; CCDC137 (BioGRID) [PMID 33961781]; CCDC140 (BioGRID) [PMID 33961781]; CCDC59 (IntAct/BioGRID) [PMID 28514442, 33961781]; CDK9 (BioGRID) [PMID 26209609]; CDX1 (IntAct/BioGRID) [PMID 28514442, 33961781]; CHMP4C (BioGRID) [PMID 31586073]; CIT (BioGRID) [PMID 31586073]; CNBP (IntAct/BioGRID) [PMID 28514442, 33961781]; COPS5 (IntAct/BioGRID) [PMID 21145461]; COX15 (IntAct/BioGRID) [PMID 29128334]; CPNE4 (IntAct/BioGRID) [PMID 28514442, 33961781]; CRBN (BioGRID) [PMID 26990986]; CRP (IntAct/BioGRID) [PMID 28514442, 33961781]; CTBP1 (IntAct) [PMID 31041561]; CTCF (BioGRID) [PMID 33961781, 35271311].
RPL26L1 interacts with CUL1 (IntAct/BioGRID) [PMID 21145461]; CUL3 (IntAct/BioGRID) [PMID 21145461]; CUL4B (IntAct/BioGRID) [PMID 21145461]; CUL5 (IntAct/BioGRID) [PMID 21145461]; CUL7 (BioGRID) [PMID 31343991]; DAW1 (BioGRID) [PMID 24981860]; DAXX (BioGRID) [PMID 33961781]; DDRGK1 (BioGRID) [PMID 32807901]; DDX1 (BioGRID) [PMID 22863883]; DDX21 (BioGRID) [PMID 33961781]; DDX24 (BioGRID) [PMID 33961781]; DDX31 (IntAct/BioGRID) [PMID 28514442, 33961781]; DDX55 (BioGRID) [PMID 33961781]; DDX6 (BioGRID) [PMID 35271311]; DGCR8 (IntAct/BioGRID) [PMID 28514442, 33961781]; DHX36 (BioGRID) [PMID 33961781]; DHX57 (BioGRID) [PMID 33961781]; DHX8 (IntAct/BioGRID) [PMID 26186194, 28514442, 33961781]; DHX9 (BioGRID) [PMID 22863883]; DNAJC2 (BioGRID) [PMID 35271311]; DOT1L (BioGRID) [PMID 35850772]; DPP4 (BioGRID) [PMID 34709727]; DRG1 (BioGRID) [PMID 35271311]; E4F1 (IntAct/BioGRID) [PMID 28514442, 33961781]; EAF1 (IntAct/BioGRID) [PMID 26186194, 28514442].
RPL26L1 interacts with ECT2 (BioGRID) [PMID 31586073, 33961781]; EEF1G (BioGRID) [PMID 35831314]; EIF2S3 (BioGRID) [PMID 35271311]; ELAVL4 (BioGRID) [PMID 33961781]; EPHA1 (BioGRID) [PMID 35384245]; ESR2 (BioGRID) [PMID 29509190]; FBL (IntAct/BioGRID) [PMID 29568061]; FBXO7 (BioGRID) [PMID 27503909]; FBXW7 (BioGRID) [PMID 33658012]; FBXW8 (BioGRID) [PMID 31343991]; FGF10 (IntAct/BioGRID) [PMID 26186194, 28514442, 33961781]; FGF13 (BioGRID) [PMID 33961781]; FGF17 (BioGRID) [PMID 33961781]; FGF3 (IntAct/BioGRID) [PMID 28514442]; FGF8 (IntAct/BioGRID) [PMID 28514442, 33961781]; FGFBP1 (BioGRID) [PMID 33961781]; FMR1NB (IntAct/BioGRID) [PMID 26186194, 28514442]; FTSJ3 (BioGRID) [PMID 33961781]; G3BP1 (BioGRID) [PMID 35271311]; G3BP2 (BioGRID) [PMID 35271311]; GABARAP (IntAct) [PMID 20562859]; GLI4 (BioGRID) [PMID 33961781]; GNL2 (BioGRID) [PMID 33961781]; GOLGA8A (BioGRID) [PMID 33961781]; GPATCH4 (IntAct/BioGRID) [PMID 28514442, 33961781].
RPL26L1 interacts with GSPT1 (BioGRID) [PMID 35271311]; GSPT2 (BioGRID) [PMID 33961781]; GTPBP10 (BioGRID) [PMID 33961781]; GTPBP4 (BioGRID) [PMID 33961781]; H1-1 (BioGRID) [PMID 33961781]; H1-3 (BioGRID) [PMID 33961781]; H1-4 (IntAct/BioGRID) [PMID 28514442, 33961781]; H1-5 (BioGRID) [PMID 33961781]; H1-6 (IntAct/BioGRID) [PMID 28514442, 33961781]; H1-7 (BioGRID) [PMID 33961781]; H1-8 (BioGRID) [PMID 33961781]; H2AB2 (BioGRID) [PMID 33961781]; H2AB3 (BioGRID) [PMID 33961781]; H2AC11 (BioGRID) [PMID 24981860, 33961781]; H2AC13 (BioGRID) [PMID 24981860, 33961781]; H2AC15 (BioGRID) [PMID 24981860, 33961781]; H2AC16 (BioGRID) [PMID 24981860, 33961781]; H2AC17 (BioGRID) [PMID 24981860, 33961781]; H2AC18 (BioGRID) [PMID 33961781]; H2AC19 (BioGRID) [PMID 33961781]; H2AC20 (BioGRID) [PMID 33961781]; H2AC4 (BioGRID) [PMID 33961781]; H2AC8 (BioGRID) [PMID 33961781]; H2AX (IntAct/BioGRID) [PMID 28514442, 33961781]; HDLBP (BioGRID) [PMID 33961781].
RPL26L1 interacts with HEXIM1 (BioGRID) [PMID 29845934]; HMGN2 (BioGRID) [PMID 24981860]; HNRNPLL (BioGRID) [PMID 33961781]; HNRNPM (BioGRID) [PMID 22863883]; HNRNPUL2 (BioGRID) [PMID 33961781]; HSPA5 (BioGRID) [PMID 36042349]; HTT (IntAct) [PMID 32814053]; ICAM1 (BioGRID) [PMID 23463506]; IGF2BP3 (BioGRID) [PMID 22863883]; IGSF8 (BioGRID) [PMID 23463506]; IL17B (BioGRID) [PMID 33961781]; ILF2 (IntAct/BioGRID) [PMID 26186194, 28514442, 33961781]; ILF3 (BioGRID) [PMID 33961781, 35271311]; IMP4 (BioGRID) [PMID 33961781]; JUN (IntAct) [PMID 25609649]; KIF14 (BioGRID) [PMID 31586073]; KIF20A (BioGRID) [PMID 31586073]; KIF23 (BioGRID) [PMID 31586073]; KIF2A (BioGRID) [PMID 33961781]; KLF12 (BioGRID) [PMID 35140242]; KLF15 (BioGRID) [PMID 35140242]; KLF16 (BioGRID) [PMID 35140242]; KLF3 (BioGRID) [PMID 35140242]; KLF5 (BioGRID) [PMID 35140242]; KLF8 (BioGRID) [PMID 35140242].
RPL26L1 interacts with KLF9 (BioGRID) [PMID 35140242]; KMT5A (IntAct/BioGRID) [PMID 24981860]; KNOP1 (IntAct/BioGRID) [PMID 28514442, 33961781]; KPNA3 (BioGRID) [PMID 35831314]; KPNB1 (BioGRID) [PMID 35831314]; KRR1 (BioGRID) [PMID 33961781]; LARP7 (BioGRID) [PMID 26725010, 29845934, 33961781]; LATS1 (BioGRID) [PMID 35941108]; LHX1 (BioGRID) [PMID 35140242]; LHX2 (BioGRID) [PMID 35140242]; LHX4 (BioGRID) [PMID 35140242]; LIN28A (IntAct/BioGRID) [PMID 33961781, 34816099]; LIN28B (BioGRID) [PMID 33961781]; LLPH (BioGRID) [PMID 33961781]; LRRC59 (BioGRID) [PMID 32788342]; LSM4 (IntAct/BioGRID) [PMID 27173435]; LSM8 (IntAct/BioGRID) [PMID 27173435]; LYAR (BioGRID) [PMID 33961781]; MACROH2A2 (IntAct/BioGRID) [PMID 28514442, 33961781]; MAGEB10 (IntAct/BioGRID) [PMID 28514442, 33961781]; MAGEB2 (BioGRID) [PMID 33961781]; MAGOH (IntAct/BioGRID) [PMID 23084401]; MAK16 (IntAct/BioGRID) [PMID 28514442, 33961781]; MAP1B (BioGRID) [PMID 35777956]; MAP7 (BioGRID) [PMID 33961781].
RPL26L1 interacts with MAPT (IntAct) [PMID 26269332]; MATR3 (BioGRID) [PMID 29511296]; MCM2 (BioGRID) [PMID 25963833]; MECP2 (IntAct/BioGRID) [PMID 28514442]; MEN1 (BioGRID) [PMID 35850772]; MEPCE (BioGRID) [PMID 29845934]; MERTK (BioGRID) [PMID 35384245]; METAP2 (BioGRID) [PMID 35271311]; MKI67 (IntAct/BioGRID) [PMID 26949251]; MRE11 (BioGRID) [PMID 22863883]; MRPL12 (BioGRID) [PMID 33961781]; MRPL18 (BioGRID) [PMID 33961781]; MRPL2 (BioGRID) [PMID 33961781]; MRPL30 (BioGRID) [PMID 33961781]; MRPL47 (IntAct/BioGRID) [PMID 26186194, 28514442, 33961781]; MRPL52 (BioGRID) [PMID 33961781]; MRPS30 (IntAct/BioGRID) [PMID 26186194, 28514442, 33961781]; MRPS31 (BioGRID) [PMID 33961781]; MRPS34 (BioGRID) [PMID 33961781]; MRPS7 (BioGRID) [PMID 33961781]; MRPS9 (BioGRID) [PMID 33961781]; MST1R (BioGRID) [PMID 35384245]; MYBBP1A (BioGRID) [PMID 33961781]; MYC (IntAct/BioGRID) [PMID 21150319, 35013218, 36424410]; MYCN (BioGRID) [PMID 35013218].
RPL26L1 interacts with NAT10 (BioGRID) [PMID 33961781]; NCL (IntAct/BioGRID) [PMID 28514442, 33961781]; NEIL1 (BioGRID) [PMID 33961781]; NHSL3 (BioGRID) [PMID 33961781]; NIFK (IntAct/BioGRID) [PMID 26186194, 28514442, 33961781]; NOC2L (BioGRID) [PMID 33961781]; NOC3L (BioGRID) [PMID 33961781]; NOL10 (BioGRID) [PMID 33961781]; NOL12 (IntAct/BioGRID) [PMID 26186194, 28514442, 33961781]; NOP2 (BioGRID) [PMID 33961781]; NOP53 (IntAct/BioGRID) [PMID 28514442, 33961781]; NPM1 (IntAct/BioGRID) [PMID 26186194, 28514442, 33961781]; NPM3 (BioGRID) [PMID 33961781]; NSA2 (IntAct/BioGRID) [PMID 26186194, 28514442, 33961781]; NUDCD2 (BioGRID) [PMID 32665550]; NUP133 (BioGRID) [PMID 24927568]; NUP160 (BioGRID) [PMID 24927568]; NUP42 (BioGRID) [PMID 33961781]; NUP43 (BioGRID) [PMID 24927568]; NVL (BioGRID) [PMID 33961781]; NXF2 (IntAct/BioGRID) [PMID 28514442, 33961781]; NXF2B (IntAct/BioGRID) [PMID 28514442, 33961781]; OASL (BioGRID) [PMID 33961781]; OBSL1 (BioGRID) [PMID 31343991]; OLA1 (IntAct/BioGRID) [PMID 27173435].
RPL26L1 interacts with OPTN (BioGRID) [PMID 33545068]; OTUB1 (IntAct/BioGRID) [PMID 26752685]; PABPC5 (BioGRID) [PMID 33961781]; PAGE4 (BioGRID) [PMID 32698014]; PAN2 (BioGRID) [PMID 23398456]; PARN (BioGRID) [PMID 33961781]; PATJ (IntAct) [PMID 28514442]; PATZ1 (BioGRID) [PMID 33961781]; PDCD11 (BioGRID) [PMID 33961781]; PDGFB (IntAct/BioGRID) [PMID 28514442, 33961781]; PLEKHO1 (IntAct/BioGRID) [PMID 28514442, 33961781]; PNMA8A (BioGRID) [PMID 33961781]; PPAN (IntAct/BioGRID) [PMID 28514442, 33961781]; PPIH (IntAct/BioGRID) [PMID 27173435]; PRC1 (BioGRID) [PMID 31586073]; PRDM5 (IntAct/BioGRID) [PMID 28514442, 33961781]; PRKN (BioGRID) [PMID 24244333]; PRKRA (BioGRID) [PMID 33961781]; PRPF3 (IntAct/BioGRID) [PMID 27173435]; PRPF4 (IntAct/BioGRID) [PMID 27173435]; PRR11 (IntAct/BioGRID) [PMID 26186194, 28514442, 33961781]; PRR3 (BioGRID) [PMID 33961781]; PSPC1 (BioGRID) [PMID 35271311]; PTPRB (BioGRID) [PMID 33961781]; PUM3 (IntAct/BioGRID) [PMID 28514442, 33961781].
RPL26L1 interacts with PURG (BioGRID) [PMID 33961781]; QARS1 (BioGRID) [PMID 22863883]; RACK1 (BioGRID) [PMID 35271311]; RALY (BioGRID) [PMID 24981860]; RANBP9 (BioGRID) [PMID 35833506]; RARA (BioGRID) [PMID 26186194, 28514442, 33961781]; RBM19 (BioGRID) [PMID 33961781]; RBM28 (BioGRID) [PMID 33961781]; RBM34 (IntAct/BioGRID) [PMID 28514442, 33961781]; RBM39 (BioGRID) [PMID 28302793]; RBM4 (IntAct/BioGRID) [PMID 28514442, 33961781]; RBM4B (IntAct/BioGRID) [PMID 26186194, 28514442, 33961781]; RBM8A (BioGRID) [PMID 35271311]; RBMS2 (BioGRID) [PMID 33961781]; RECQL4 (BioGRID) [PMID 29229926]; REXO4 (BioGRID) [PMID 33961781]; RFC4 (BioGRID) [PMID 22863883]; RIOK1 (BioGRID) [PMID 21081503]; RIOK2 (BioGRID) [PMID 33961781]; RIOX2 (BioGRID) [PMID 33961781]; RNF151 (BioGRID) [PMID 33961781]; RPF1 (IntAct/BioGRID) [PMID 28514442, 33961781]; RPL10 (BioGRID) [PMID 26344197, 33961781]; RPL10A (IntAct/BioGRID) [PMID 26186194, 26344197, 28514442, 33961781]; RPL11 (BioGRID) [PMID 33961781, 35271311].
RPL26L1 interacts with RPL12 (BioGRID) [PMID 26344197]; RPL13 (IntAct/BioGRID) [PMID 26186194, 26344197, 28514442, 33961781]; RPL13A (BioGRID) [PMID 33961781]; RPL14 (IntAct/BioGRID) [PMID 26186194, 26344197, 28514442, 33961781]; RPL15 (BioGRID) [PMID 26344197, 33961781]; RPL17 (BioGRID) [PMID 26344197, 33961781]; RPL18 (IntAct/BioGRID) [PMID 26344197, 28514442, 33961781]; RPL18A (BioGRID) [PMID 33961781]; RPL19 (BioGRID) [PMID 33961781, 35271311]; RPL21 (BioGRID) [PMID 26344197]; RPL22 (BioGRID) [PMID 26344197, 33961781]; RPL23 (BioGRID) [PMID 26344197]; RPL23A (BioGRID) [PMID 33961781]; RPL23AP32 (BioGRID) [PMID 33961781]; RPL26 (BioGRID) [PMID 33961781]; RPL27 (BioGRID) [PMID 22863883, 26344197]; RPL27A (BioGRID) [PMID 26344197, 33961781]; RPL28 (IntAct/BioGRID) [PMID 28514442, 33961781]; RPL3 (BioGRID) [PMID 26344197, 33961781]; RPL30 (IntAct/BioGRID) [PMID 26344197, 28514442, 33961781]; RPL31 (BioGRID) [PMID 33961781]; RPL32 (IntAct/BioGRID) [PMID 27173435, 33961781]; RPL34 (BioGRID) [PMID 26344197]; RPL35 (BioGRID) [PMID 24981860, 26344197, 33961781]; RPL35A (BioGRID) [PMID 24981860].
RPL26L1 interacts with RPL36 (BioGRID) [PMID 24981860, 26344197, 33961781]; RPL36AL (BioGRID) [PMID 33961781]; RPL37 (BioGRID) [PMID 33961781]; RPL37A (IntAct/BioGRID) [PMID 28514442, 33961781]; RPL4 (BioGRID) [PMID 26344197, 33961781, 35271311]; RPL5 (BioGRID) [PMID 26344197, 35271311]; RPL6 (IntAct/BioGRID) [PMID 26186194, 26344197, 28514442, 33961781]; RPL7 (IntAct/BioGRID) [PMID 28514442, 33961781]; RPL7A (BioGRID) [PMID 24981860, 26344197, 33961781]; RPL7L1 (BioGRID) [PMID 33961781]; RPL8 (IntAct/BioGRID) [PMID 26186194, 26344197, 28514442, 33961781]; RPL9 (IntAct/BioGRID) [PMID 28514442]; RPL9P7 (IntAct/BioGRID) [PMID 28514442]; RPL9P8 (IntAct/BioGRID) [PMID 28514442]; RPLP0 (BioGRID) [PMID 33961781]; RPLP2 (BioGRID) [PMID 26344197]; RPS10 (BioGRID) [PMID 33961781]; RPS11 (IntAct/BioGRID) [PMID 28514442]; RPS13 (BioGRID) [PMID 26344197, 33961781]; RPS14 (IntAct/BioGRID) [PMID 28514442, 33961781]; RPS15 (BioGRID) [PMID 26344197, 33961781]; RPS16 (BioGRID) [PMID 26344197, 33961781, 35271311]; RPS18 (BioGRID) [PMID 26344197]; RPS19 (BioGRID) [PMID 33961781]; RPS2 (IntAct/BioGRID) [PMID 26186194, 28514442, 33961781].
RPL26L1 interacts with RPS24 (BioGRID) [PMID 33961781]; RPS26 (BioGRID) [PMID 26344197]; RPS29 (BioGRID) [PMID 26344197]; RPS3 (BioGRID) [PMID 33961781]; RPS3A (BioGRID) [PMID 33961781]; RPS5 (BioGRID) [PMID 33961781]; RPS6 (IntAct/BioGRID) [PMID 26344197, 29568061, 33961781]; RPS7 (IntAct/BioGRID) [PMID 28514442]; RPS8 (IntAct/BioGRID) [PMID 26186194, 26344197, 28514442, 33961781]; RPS9 (BioGRID) [PMID 26344197, 33961781]; RPSA (IntAct/BioGRID) [PMID 26186194, 28514442, 33961781]; RPSA2 (BioGRID) [PMID 33961781]; RRP1B (BioGRID) [PMID 33961781]; RRP8 (IntAct/BioGRID) [PMID 28514442, 33961781]; RSBN1 (IntAct/BioGRID) [PMID 28514442, 33961781]; RSBN1L (BioGRID) [PMID 33961781]; RSL1D1 (BioGRID) [PMID 33961781]; RTCB (BioGRID) [PMID 22863883]; RTRAF (BioGRID) [PMID 22863883]; RUFY1 (BioGRID) [PMID 36282215]; S100A7 (BioGRID) [PMID 24981860]; S100A8 (BioGRID) [PMID 24981860]; S100A9 (BioGRID) [PMID 24981860]; SART3 (IntAct/BioGRID) [PMID 27173435, 28514442, 33961781]; SEC61B (BioGRID) [PMID 35271311].
RPL26L1 interacts with SET (BioGRID) [PMID 33961781]; SNRNP70 (BioGRID) [PMID 29802200]; SPATS2 (BioGRID) [PMID 33961781]; SPATS2L (BioGRID) [PMID 33961781]; SRBD1 (BioGRID) [PMID 33961781]; SRP14 (BioGRID) [PMID 33961781]; SRP19 (BioGRID) [PMID 35271311]; SRP68 (IntAct/BioGRID) [PMID 28514442, 33961781, 35271311]; SRP72 (BioGRID) [PMID 35271311]; SRP9 (BioGRID) [PMID 35271311]; SRPK2 (BioGRID) [PMID 33961781]; SRPK3 (BioGRID) [PMID 33961781]; SRSF1 (BioGRID) [PMID 33961781]; SRSF3 (BioGRID) [PMID 33961781]; SRSF4 (BioGRID) [PMID 33961781]; SRSF5 (BioGRID) [PMID 33961781]; SRSF6 (BioGRID) [PMID 33961781]; STAU1 (IntAct/BioGRID) [PMID 28514442, 30948266, 33961781]; SURF6 (BioGRID) [PMID 33961781]; SYNCRIP (IntAct/BioGRID) [PMID 28514442, 33961781]; TAF1D (BioGRID) [PMID 33961781]; TEX101 (IntAct) [PMID 30097533]; TFB1M (BioGRID) [PMID 33961781]; THAP3 (BioGRID) [PMID 33961781]; THAP7 (IntAct/BioGRID) [PMID 26186194, 28514442, 33961781].
RPL26L1 interacts with THUMPD1 (BioGRID) [PMID 33961781]; TNPO1 (BioGRID) [PMID 35831314]; TP53 (BioGRID) [PMID 23443559]; TRA2A (IntAct/BioGRID) [PMID 26186194, 28514442, 33961781]; TRIM14 (BioGRID) [PMID 29053956]; TRIM67 (BioGRID) [PMID 36215168]; TRIP4 (BioGRID) [PMID 33961781]; TRMT10B (IntAct/BioGRID) [PMID 26186194, 28514442, 33961781]; TRMT1L (BioGRID) [PMID 33961781]; TUBG1 (BioGRID) [PMID 23443559]; TUT7 (BioGRID) [PMID 33961781]; UBE2O (BioGRID) [PMID 36273042]; URB1 (BioGRID) [PMID 33961781]; UTP23 (BioGRID) [PMID 33961781]; WDR3 (BioGRID) [PMID 33961781]; WDR36 (BioGRID) [PMID 33961781]; WDR46 (BioGRID) [PMID 28514442, 33961781]; WDR77 (BioGRID) [PMID 28977470]; WWP2 (BioGRID) [PMID 31048545]; YBX1 (BioGRID) [PMID 33961781]; YBX2 (BioGRID) [PMID 33961781]; YTHDC2 (BioGRID) [PMID 33961781]; YTHDF1 (BioGRID) [PMID 33961781]; ZBTB2 (BioGRID) [PMID 33301849]; ZBTB38 (IntAct/BioGRID) [PMID 26186194, 28514442, 33961781].
RPL26L1 interacts with ZBTB47 (BioGRID) [PMID 33961781]; ZBTB48 (IntAct/BioGRID) [PMID 28514442, 33961781]; ZC3H10 (BioGRID) [PMID 33961781]; ZC3H18 (BioGRID) [PMID 29298432]; ZC3H3 (IntAct/BioGRID) [PMID 26186194, 28514442, 33961781]; ZC3H8 (IntAct/BioGRID) [PMID 26186194, 28514442, 33961781]; ZC3HAV1 (IntAct/BioGRID) [PMID 28514442, 33961781]; ZCRB1 (IntAct/BioGRID) [PMID 28514442, 33961781]; ZKSCAN8 (BioGRID) [PMID 33961781]; ZNF169 (IntAct/BioGRID) [PMID 28514442, 33961781]; ZNF22 (IntAct/BioGRID) [PMID 26186194, 28514442, 33961781]; ZNF274 (IntAct/BioGRID) [PMID 28514442, 33961781]; ZNF275 (BioGRID) [PMID 33961781]; ZNF286A (IntAct/BioGRID) [PMID 28514442, 33961781]; ZNF317 (IntAct/BioGRID) [PMID 26186194, 28514442]; ZNF320 (BioGRID) [PMID 33961781]; ZNF324B (IntAct/BioGRID) [PMID 28514442, 33961781]; ZNF346 (BioGRID) [PMID 33961781]; ZNF467 (BioGRID) [PMID 33961781]; ZNF48 (BioGRID) [PMID 33961781]; ZNF483 (BioGRID) [PMID 33961781]; ZNF485 (BioGRID) [PMID 33961781]; ZNF490 (IntAct/BioGRID) [PMID 28514442]; ZNF501 (IntAct/BioGRID) [PMID 26186194, 28514442]; ZNF512 (IntAct/BioGRID) [PMID 28514442, 33961781].
RPL26L1 interacts with ZNF574 (BioGRID) [PMID 33961781]; ZNF616 (BioGRID) [PMID 33961781]; ZNF653 (BioGRID) [PMID 33961781]; ZNF668 (BioGRID) [PMID 33961781]; ZNF689 (BioGRID) [PMID 33961781]; ZNF692 (IntAct/BioGRID) [PMID 28514442, 33961781]; ZNF71 (IntAct/BioGRID) [PMID 28514442]; ZNF724 (BioGRID) [PMID 33961781]; ZNF746 (BioGRID) [PMID 25315684]; ZRANB1 (BioGRID) [PMID 35944360]; ZRANB2 (IntAct/BioGRID) [PMID 26186194, 28514442, 33961781]; ZRSR2 (IntAct/BioGRID) [PMID 26186194, 28514442, 33961781]; ZSCAN26 (IntAct/BioGRID) [PMID 26186194, 28514442, 33961781]; ZSCAN31 (IntAct/BioGRID) [PMID 28514442].